Artibeus toltecus: curated Gene Ontology annotations
Source: UniProt-GOA
Evidence codes: ISS sequence or structural similarity

mitochondrial inner membrane (cellular component, GO:0005743)
- MT-CYB (Cytochrome b): located in, ISS
